DECR1
Homo sapiens, miEAA, miRTarBase mature

microRNAs (22):
hsa-miR-103a-3p, hsa-miR-107, hsa-miR-146a-5p, hsa-miR-146b-5p, hsa-miR-15a-5p, hsa-miR-15b-5p, hsa-miR-16-5p, hsa-miR-195-5p, hsa-miR-374b-3p, hsa-miR-424-5p, hsa-miR-4524a-5p, hsa-miR-4524b-5p, hsa-miR-4773, hsa-miR-497-5p, hsa-miR-503-5p, hsa-miR-511-5p, hsa-miR-589-5p, hsa-miR-646, hsa-miR-654-3p, hsa-miR-6830-3p, hsa-miR-6838-5p, hsa-miR-7153-5p
